Global developmental delay-neuro-ophthalmological abnormalities-seizures-intellectual disability syndrome ORPHA:488613
Homo sapiens, Enrichr library Orphanet Augmented 2021

Set type: genes associated with a disease
Resource: http://www.orphadata.org/

Genes (101):
ACTG1, ADD1, AGPAT1, AP2A1, AP2B1, AP2M1, AP3D1, ARF3, ARHGDIA, ATN1, ATP13A2, ATXN2L, ATXN7L3, BAG6, BTBD2, CALM3, CAPZB, CFL1, CIZ1, CLSTN1, CTDNEP1, DCAF7, DCTN1, DLG4, DLGAP4,
DVL3, DYNLL2, EVI5L, FAM168A, FAM168B, FAM219A, FBXL19, GANAB, GDI1, GIT1, GNA12, GNAS, GNB1, GPR107, GPRIN1, GSK3A, HNRNPA0, HNRNPL, HNRNPUL1, HNRNPUL2, KCTD17, KCTD2, KHDRBS1, KHSRP, KIF3C,
KLF16, LARP1, LSM14B, MARCKSL1, MARK4, MLLT1, MRFAP1, NACC1, NELFB, NSMF, PCBP2, PEA15, PHC2, PIP4K2B, PIP5K1C, PITPNA, PNMA1, PRKCSH, PRPF19, PRRC2A, PRRC2B, PRXL2B, PTPRA, RNF187, RTN3,
SCAF1, SELENON, SENP3, SF1, SKI, SLC35E2B, SREBF2, STRN4, TBC1D10B, TNPO2, TTYH3, U2AF2, UBA1, UBE2M, UBE2Q1, UBE2R2, UBP1, UBQLN4, UPF1, USP22, WDR82, WIZ, YKT6, YWHAG, ZFAND3,
ZNF777
